HENMT1 (Homo sapiens): relations recorded in MSigDB transcription factor motif sets

HENMT1 has its expression controlled by HNF1A; MAX; MYC.